Organism: Homo sapiens
Source: Human Phenotype Ontology gene annotations

Genes with this phenotype in their diseases (1):
- SPR (sepiapterin reductase): dopa-responsive dystonia due to sepiapterin reductase deficiency (OMIM:612716, 9/9)

Phenotype: Reduced sepiapterin reductase activity in cultured fibroblasts
Activity of sepiapterin reductase (7,8-dihydrobiopterin:NADP+ oxidoreductase; EC 1.1.1.153) below the lower limit of normal in cultured fibroblasts.
Identifier: HP:6000563
Parent terms: is a Abnormal enzyme activity in cultured fibroblasts
